Organism: Rattus norvegicus
Source: miRDB v6.0
Method: targets predicted by MirTarget, scored from 50 to 100; a score above 80 is most likely real

Predicted targets, score 80 to 90 (17):
- Slc12a1 (solute carrier family 12 member 1)
- Strn3 (striatin 3)
- Tmem156 (transmembrane protein 156)
- Ctcf (CCCTC-binding factor)
- Golga3 (golgin A3)
- Dll1 (delta like canonical Notch ligand 1)
- Snx18 (sorting nexin 18)
- Colq (collagen like tail subunit of asymmetric acetylcholinesterase)
- Nol4 (nucleolar protein 4)
- Prkca (protein kinase C, alpha)
- Gmcl1 (germ cell-less 1, spermatogenesis associated)
- Acvr2a (activin A receptor type 2A)
- Eif3a (eukaryotic translation initiation factor 3, subunit A)
- Rapgef6 (Rap guanine nucleotide exchange factor 6)
- Ufd1 (ubiquitin recognition factor in ER associated degradation 1)
- Neurod4 (neuronal differentiation 4)
- Plagl2 (PLAG1 like zinc finger 2)

Predicted targets, score 90 to 100 (5):
- Ap1ar (adaptor-related protein complex 1 associated regulatory protein)
- Cd247 (Cd247 molecule)
- Dennd6a (DENN domain containing 6A)
- Med14 (mediator complex subunit 14)
- Pnpla3 (patatin like domain 3, 1-acylglycerol-3-phosphate O-acyltransferase)

microRNA: rno-miR-362-5p
